GOMF_NADH_DEHYDROGENASE_ACTIVITY
Homo sapiens, MSigDB 2026.2.Hs, GO molecular function

NADH dehydrogenase activity

Exact source: GO:0003954

Members (48):
MT-ND1, NDUFA6, COXFA4, NDUFA1, NQO1, NDUFB5, NDUFB1, NDUFA9, NDUFV3, ADH4, NDUFB8, NDUFA5, MT-ND3, NDUFA3, NDUFB6, NDUFS6, MT-ND4, NDUFS1, NDUFA10, NDUFA12, NDUFA7, NDUFS8, NDUFB9, NDUFB3, NDUFB2,
NDUFB10, NDUFA8, NDUFV2, NDUFV1, NDUFS2, RTN4IP1, PYROXD1, NDUFS3, NDUFS4, NDUFC2, NDUFB4, MT-ND5, AIFM2, NDUFA2, NDUFS7, ENOX1, NDUFB7, MT-ND2, NDUFC1, AIFM1, MT-ND6, MT-ND4L, NDUFS5
